# increased white adipose tissue mass

Organism: Rattus norvegicus
Source: Rat Genome Database, Mammalian Phenotype annotations

increased physical bulk or volume of white adipose tissue

Genes whose perturbation gives this phenotype (1):
- Lepr (leptin receptor): PMID:33568522

Identifier: MP:0014145
Synonyms: increased WAT mass
Parent terms: is a abnormal white adipose tissue mass
